Organism: Mus musculus
Source: Mouse Genome Informatics, Mammalian Phenotype annotations of single-gene genotypes

Genes whose perturbation gives this phenotype (4):
- Wwox (WW domain-containing oxidoreductase): Wwox<tm1Ria>/Wwox<tm1Ria> PMID:18974271
- Npr2 (natriuretic peptide receptor 2): Npr2<tm1Gar>/Npr2<tm1Gar> PMID:15572448
- Ap3b1 (adaptor-related protein complex 3, beta 1 subunit): Ap3b1<pe>/Ap3b1<pe> PMID:32016796
- Lhcgr (luteinizing hormone/choriogonadotropin receptor): Lhcgr<tm1Hht>/Lhcgr<tm1Hht> PMID:11145748

Phenotype: thin uterine horn
reduced thickness of either one of the pair of tubular extensions from the uterine body where the uterus and the uterine tubes meet
Identifier: MP:0009088
Synonyms: thin cornu uteri; thin metral horn
Parent terms: is a abnormal uterine horn morphology
